Organism: Homo sapiens
Source: Gene Ontology annotations
Aspect: biological process
Evidence codes: IBA biological aspect of ancestor; IDA direct assay

Genes annotated directly (2):
- ANO6 (anoctamin 6): involved in, IBA
- PLSCR4 (phospholipid scramblase 4): involved in, IDA PMID:23089641

GO term: calcium activated phosphatidylcholine scrambling
The movement of a population of phosphatidylcholine molecules from one leaflet of the plasma membrane bilayer to the opposite leaflet as a result of a calcium stimulus.
Identifier: GO:0061590
Parent terms: is a calcium activated phospholipid scrambling
